Organism: Homo sapiens
Source: Harmonizome dataset GeneSigDB Published Gene Signatures
Set type: PubMedID
Association: gene-PubMedID associations by PubMedID of publication reporting gene signature
Measurement: association by data aggregation

Genes (33):
- DCN (decorin)
- SC5D (sterol-C5-desaturase)
- FDPS (farnesyl diphosphate synthase)
- CYP2C8 (cytochrome P450 family 2 subfamily C member 8)
- TOP2A (DNA topoisomerase II alpha)
- SCP2 (sterol carrier protein 2)
- PCCB (propionyl-CoA carboxylase subunit beta)
- CYB5A (cytochrome b5 type A)
- FN1 (fibronectin 1)
- CFH (complement factor H)
- CAT (catalase)
- PON2 (paraoxonase 2)
- TTR (transthyretin)
- GLDC (glycine decarboxylase)
- SDC1 (syndecan 1)
- CYP27A1 (cytochrome P450 family 27 subfamily A member 1)
- EFNA1 (ephrin A1)
- CBS (cystathionine beta-synthase)
- EBP (EBP cholestenol delta-isomerase)
- LAMP2 (lysosome associated membrane protein 2)
- AKR1C1 (aldo-keto reductase family 1 member C1)
- RIDA (reactive intermediate imine deaminase A)
- SLC25A3 (solute carrier family 25 member 3)
- AKR1C2 (aldo-keto reductase family 1 member C2)
- CLDN1 (claudin 1)
- FH (fumarate hydratase)
- ITIH2 (inter-alpha-trypsin inhibitor heavy chain 2)
- SPP1 (secreted phosphoprotein 1)
- PEG10 (paternally expressed 10)
- HERC1 (HECT and RLD domain containing E3 ubiquitin protein ligase family member 1)
- PHYH (phytanoyl-CoA 2-hydroxylase)
- GATM (glycine amidinotransferase)
- INSIG1 (insulin induced gene 1)

Gene set: 12136251-table4
Study: PMID:12136251
Link: http://genesigdb.org/genesigdb/signaturedetail.jsp?signatureId=12136251-table4
